Organism: Homo sapiens
Source: miEAA, miRTarBase mature

microRNAs (28):
hsa-miR-515-5p, hsa-miR-4720-5p, hsa-miR-193b-3p, hsa-miR-6769a-5p, hsa-miR-654-5p, hsa-miR-6819-5p, hsa-miR-6742-5p, hsa-miR-6769b-5p, hsa-miR-519d-5p, hsa-miR-6812-5p, hsa-miR-3622b-5p, hsa-miR-4799-3p, hsa-miR-4651, hsa-miR-3155b, hsa-miR-5588-5p, hsa-miR-6747-5p, hsa-miR-4664-5p, hsa-miR-541-3p, hsa-miR-608, hsa-miR-92a-2-5p, hsa-miR-125b-2-3p, hsa-miR-342-5p, hsa-miR-5695, hsa-miR-3691-3p, hsa-miR-3155a,
hsa-miR-519e-5p, hsa-miR-484, hsa-miR-6737-5p

microRNA set: GINS3
